Organism: Drosophila melanogaster
Source: Gene Ontology annotations
Aspect: molecular function
Evidence codes: IBA biological aspect of ancestor; IEA electronic annotation; ISS sequence or structural similarity

Genes annotated directly (4):
- CG10947 (uncharacterized protein): enables, ISS
- HemK2: enables, IBA
- Smyd5 (SET and MYND domain containing, class 5): enables, ISS
- SmydA-8 (SET and MYND domain containing, arthropod-specific, member 8): enables, ISS

Genes annotated directly: enables, IEA (11):
- CG11596 (uncharacterized protein)
- Coq3 (Coenzyme Q3)
- CG3808 (uncharacterized protein)
- Coq5 (Coenzyme Q5)
- Nsun2 (NOP2-Sun domain family, member 2)
- fid (fire dancer)
- l(2)10685 (lethal (2) 10685)
- CG17807 (uncharacterized protein)
- CG8067 (uncharacterized protein)
- CG8545 (uncharacterized protein)
- Setd3 (SET domain containing 3)

Further genes annotated to more specific terms (100):
- CG18596 (uncharacterized protein)
- CG8939 (uncharacterized protein)
- csul (capsuleen)
- SmydA-1 (SET and MYND domain containing, arthropod-specific, member 1)
- Ntmt
- Hmt4-20
- CG10903 (uncharacterized protein)
- CG4161 (uncharacterized protein)
- Icmt
- Art9
- SmydA-4 (SET and MYND domain containing, arthropod-specific, member 4)
- trr (trithorax-related)
- Rnmt
- mtTFB2 (mitochondrial transcription factor B2)
- Art2
- SmydA-3 (SET and MYND domain containing, arthropod-specific, member 3)
- Mrm2
- Pcmt (Protein-L-isoaspartate (D-aspartate) O-methyltransferase)
- CG7137 (uncharacterized protein)
- CG32152 (uncharacterized protein)
- SmydA-5 (SET and MYND domain containing, arthropod-specific, member 5)
- CG1074 (uncharacterized protein)
- Trm7-32
- Art8
- CG18048 (uncharacterized protein)
- CG33230 (uncharacterized protein)
- CG3793 (uncharacterized protein)
- CG17219 (uncharacterized protein)
- CG5013 (uncharacterized protein)
- CG12863 (uncharacterized protein)
- Set1 (SET domain containing 1)
- CG18853 (uncharacterized protein)
- mtTFB1 (Mitochondrial Transcription Factor B1)
- CG3527 (uncharacterized protein)
- gpp (grappa)
- CG7889 (uncharacterized protein)
- G9a (G9a)
- SmydA-6 (SET and MYND domain containing, arthropod-specific, member 6)
- CG2614 (uncharacterized protein)
- CG11475 (uncharacterized protein)
- Smyd4-2 (SET and MYND domain containing, class 4, member 2)
- CG14618 (uncharacterized protein)
- CG32281 (uncharacterized protein)
- Mt2
- jhamt
- HemK1
- Nsun5 (Nop2/Sun-like domain containing protein 5)
- CG9154 (uncharacterized protein)
- E(z) (Enhancer of zeste)
- CG11474 (uncharacterized protein)
- CG7544 (uncharacterized protein)
- CG14100 (uncharacterized protein)
- CG12822 (uncharacterized protein)
- CG14683 (uncharacterized protein)
- Lpt (Lost PHDs of trr)
- trx (trithorax)
- CG10909 (uncharacterized protein)
- Mettl3
- ham (hamlet)
- Set2 (SET domain containing 2)
- CG17726 (uncharacterized protein)
- Art7
- CG12128 (uncharacterized protein)
- SmydA-9 (SET and MYND domain containing, arthropod-specific, member 9)
- Smyd4-3 (SET and MYND domain containing, class 4, member 3)
- Fib (Fibrillarin)
- CG10584 (uncharacterized protein)
- CG34195 (uncharacterized protein)
- CG11837 (uncharacterized protein)
- Trm7-34
- Su(var)3-9 (Suppressor of variegation 3-9)
- Mettl5
- ash1 (absent, small, or homeotic discs 1)
- Trmt61
- egg (eggless)
- Art6
- Bhmt (Betaine-homocysteine S-methyltransferase)
- Mettl2
- CG5339 (uncharacterized protein)
- CG4565 (uncharacterized protein)
- CG9643 (uncharacterized protein)
- Gnmt (Glycine N-methyltransferase)
- Smyd3 (SET and MYND domain containing, class 3)
- CG10621 (uncharacterized protein)
- rswl (roswell)
- CG11109 (uncharacterized protein)
- Smyd4-4 (SET and MYND domain containing, class 4, member 4)
- Trm1
- Tgs1 (Trimethylguanosine synthase 1)
- SmydA-7 (SET and MYND domain containing, arthropod-specific, member 7)
- Art4
- Dph5
- SmydA-2 (SET and MYND domain containing, arthropod-specific, member 2)
- Smyd4-1 (SET and MYND domain containing, class 4, member 1)
- Art1
- CG3337 (uncharacterized protein)
- NSD (Nuclear receptor binding SET domain protein)
- CG4045 (uncharacterized protein)
- Art3
- Set8 (SET domain containing 8)

GO term: S-adenosylmethionine-dependent methyltransferase activity
Catalysis of the transfer of a methyl group from S-adenosyl-L-methionine to a substrate.
Identifier: GO:0008757
Synonyms: S-adenosyl methionine-dependent methyltransferase activity; SAM-dependent methyltransferase activity
Parent terms: is a methyltransferase activity
Child terms with annotated genes: DNA (cytosine-5-)-methyltransferase activity (1); protein C-terminal S-isoprenylcysteine carboxyl O-methyltransferase activity (1); protein-L-isoaspartate (D-aspartate) O-methyltransferase activity (1); mRNA methyltransferase activity (4); rRNA methyltransferase activity (20); S-adenosylmethionine-homocysteine S-methyltransferase activity (2); protein-glutamate O-methyltransferase activity (3); polyprenyldihydroxybenzoate methyltransferase activity (1); arginine N-methyltransferase activity (12); lysine N-methyltransferase activity (41); tRNA (guanine) methyltransferase activity (9); tRNA (adenine) methyltransferase activity (5); tRNA (cytidine) methyltransferase activity (8); glycine N-methyltransferase activity (1); protein-L-histidine N-tele-methyltransferase activity (2); protein C-terminal leucine carboxyl O-methyltransferase activity (1); farnesoic acid O-methyltransferase activity (1); tRNA (uracil(54)-C5)-methyltransferase activity, S-adenosyl methionine-dependent (1); carnosine N-methyltransferase activity (1); protein-glutamine N-methyltransferase activity (4); 3-demethylubiquinol 3-O-methyltransferase activity (1); RNA cap trimethylguanosine synthase activity (1); N-terminal protein N-methyltransferase activity (1); protein-cysteine methyltransferase activity (1); protein-L-histidine N-pros-methyltransferase activity (1); 3-demethylubiquinone 3-O-methyltransferase activity (1); diphthine methyl ester synthase activity (1)
